microRNA set: general transcription initiation factor binding (GO:0140296)
Species: Mus musculus
Database: miEAA, GO Annotations indirect mature

microRNAs (36):
mmu-miR-23a-3p, mmu-miR-717, mmu-miR-291b-3p, mmu-miR-124-3p, mmu-miR-133a-3p, mmu-miR-138-5p, mmu-miR-455-3p, mmu-miR-5101, mmu-miR-34c-5p, mmu-miR-204-5p, mmu-miR-211-5p, mmu-miR-3082-3p, mmu-miR-3097-3p, mmu-miR-2861, mmu-miR-466q, mmu-miR-511-3p, mmu-miR-669c-3p, mmu-miR-129-5p, mmu-miR-467g, mmu-miR-125b-5p, mmu-miR-329-3p, mmu-miR-338-3p, mmu-miR-466f-3p, mmu-miR-27a-3p, mmu-miR-694,
mmu-miR-122-5p, mmu-miR-9-5p, mmu-miR-343, mmu-miR-16-5p, mmu-miR-467f, mmu-miR-200b-3p, mmu-miR-709, mmu-miR-324-3p, mmu-miR-200c-3p, mmu-miR-362-3p, mmu-miR-146a-5p
